Secretory cell, Lung
Homo sapiens, CellMarker 2.0

Cell Ontology: CL:0000151
Papers: A single-cell atlas of the airway epithelium reveals the CFTR-rich pulmonary ionocyte. Nature 2018 (PMID 30069046) | In Vitro and In Vivo Development of the Human Airway at Single-Cell Resolution. Developmental cell 2020 (PMID 32109386) | Single-cell RNA sequencing reveals profibrotic roles of distinct epithelial and mesenchymal lineages in pulmonary fibrosis. Science advances 2020 (PMID 32832598) | Lentiviral vectors transduce lung stem cells without disrupting plasticity. Molecular therapy. Nucleic acids 2021 (PMID 34458011)
Tissue: Lung
Condition: normal

Marker genes (80):
- IL1R1 (interleukin 1 receptor type 1): single-cell sequencing (PMID 30069046)
- SFTPB (surfactant protein B): experiment (PMID 32109386)
- SCGB1A1 (secretoglobin family 1A member 1): experiment (PMID 32832598); single-cell sequencing (PMID 30069046)
- ANTXR1 (ANTXR cell adhesion molecule 1): single-cell sequencing (PMID 30069046)
- SCGB3A2 (secretoglobin family 3A member 2): experiment (PMID 32109386, 32832598)
- HLA-DQB1 (major histocompatibility complex, class II, DQ beta 1): single-cell sequencing (PMID 30069046)
- SLC4A4 (solute carrier family 4 member 4): single-cell sequencing (PMID 30069046)
- PLAAT4 (phospholipase A and acyltransferase 4): reported as RARRES3; single-cell sequencing (PMID 30069046)
- RARRES1 (retinoic acid receptor responder 1): single-cell sequencing (PMID 30069046)
- IFITM1 (interferon induced transmembrane protein 1): single-cell sequencing (PMID 30069046)
- CD74 (CD74 molecule): single-cell sequencing (PMID 30069046)
- SLC6A14 (solute carrier family 6 member 14): single-cell sequencing (PMID 30069046)
- VGLL1 (vestigial like family member 1): single-cell sequencing (PMID 30069046)
- CAPN13 (calpain 13): single-cell sequencing (PMID 30069046)
- PRSS23 (serine protease 23): single-cell sequencing (PMID 30069046)
- AMOTL2 (angiomotin like 2): single-cell sequencing (PMID 30069046)
- CPD (carboxypeptidase D): single-cell sequencing (PMID 30069046)
- PIGR (polymeric immunoglobulin receptor): single-cell sequencing (PMID 30069046)
- PPP1R16B (protein phosphatase 1 regulatory subunit 16B): single-cell sequencing (PMID 30069046)
- KNCN (kinocilin): single-cell sequencing (PMID 30069046)
- BPIFA1 (BPI fold containing family A member 1): experiment (PMID 34458011)
- PDZK1IP1 (PDZK1 interacting protein 1): single-cell sequencing (PMID 30069046)
- DTX4 (deltex E3 ubiquitin ligase 4): single-cell sequencing (PMID 30069046)
- CXCL8 (C-X-C motif chemokine ligand 8): single-cell sequencing (PMID 30069046)
- C3 (complement C3): single-cell sequencing (PMID 30069046)
- MUC5AC (mucin 5AC, oligomeric mucus/gel-forming): experiment (PMID 32832598, 34458011)
- CREB3L1 (cAMP responsive element binding protein 3 like 1): single-cell sequencing (PMID 30069046)
- CFH (complement factor H): single-cell sequencing (PMID 30069046)
- PRR5L (proline rich 5 like): single-cell sequencing (PMID 30069046)
- UBD (ubiquitin like modifier D): single-cell sequencing (PMID 30069046)
- XBP1 (X-box binding protein 1): single-cell sequencing (PMID 30069046)
- CEACAM6 (CEA cell adhesion molecule 6): single-cell sequencing (PMID 30069046)
- SLC26A2 (solute carrier family 26 member 2): single-cell sequencing (PMID 30069046)
- CA13 (carbonic anhydrase 13): single-cell sequencing (PMID 30069046)
- IFITM3 (interferon induced transmembrane protein 3): single-cell sequencing (PMID 30069046)
- CYFIP2 (cytoplasmic FMR1 interacting protein 2): single-cell sequencing (PMID 30069046)
- CXCL6 (C-X-C motif chemokine ligand 6): single-cell sequencing (PMID 30069046)
- STEAP4 (STEAP4 metalloreductase): single-cell sequencing (PMID 30069046)
- SCGB3A1 (secretoglobin family 3A member 1): single-cell sequencing (PMID 30069046)
- HLA-DQA2 (major histocompatibility complex, class II, DQ alpha 2): single-cell sequencing (PMID 30069046)
- HLA-DMA (major histocompatibility complex, class II, DM alpha): single-cell sequencing (PMID 30069046)
- FNDC3B (fibronectin type III domain containing 3B): single-cell sequencing (PMID 30069046)
- HLA-DMB (major histocompatibility complex, class II, DM beta): single-cell sequencing (PMID 30069046)
- NCCRP1 (NCCRP1, F-box associated domain containing): single-cell sequencing (PMID 30069046)
- HLA-DRB1 (major histocompatibility complex, class II, DR beta 1): single-cell sequencing (PMID 30069046)
- ANPEP (alanyl aminopeptidase, membrane): single-cell sequencing (PMID 30069046)
- SERPINB7 (serpin family B member 7): single-cell sequencing (PMID 30069046)
- CXCL1 (C-X-C motif chemokine ligand 1): single-cell sequencing (PMID 30069046)
- MSMB (microseminoprotein beta): single-cell sequencing (PMID 30069046)
- HLA-A (major histocompatibility complex, class I, A): single-cell sequencing (PMID 30069046)
- TGM2 (transglutaminase 2): single-cell sequencing (PMID 30069046)
- PI3 (peptidase inhibitor 3): single-cell sequencing (PMID 30069046)
- HLA-DQA1 (major histocompatibility complex, class II, DQ alpha 1): single-cell sequencing (PMID 30069046)
- HLA-DPB1 (major histocompatibility complex, class II, DP beta 1): single-cell sequencing (PMID 30069046)
- CFB (complement factor B): single-cell sequencing (PMID 30069046)
- SERPINA3 (serpin family A member 3): single-cell sequencing (PMID 30069046)
- HLA-DRB6 (major histocompatibility complex, class II, DR beta 6 (pseudogene)): single-cell sequencing (PMID 30069046)
- CP (ceruloplasmin): single-cell sequencing (PMID 30069046)
- ZG16B (zymogen granule protein 16B): single-cell sequencing (PMID 30069046)
- LYPD2 (LY6/PLAUR domain containing 2): single-cell sequencing (PMID 30069046)
- SLPI (secretory leukocyte peptidase inhibitor): single-cell sequencing (PMID 30069046)
- SELENOM (selenoprotein M): reported as SELM; single-cell sequencing (PMID 30069046)
- PGLYRP4 (peptidoglycan recognition protein 4): single-cell sequencing (PMID 30069046)
- CX3CL1 (C-X3-C motif chemokine ligand 1): single-cell sequencing (PMID 30069046)
- TMEM45A (transmembrane protein 45A): single-cell sequencing (PMID 30069046)
- SLC34A2 (solute carrier family 34 member 2): single-cell sequencing (PMID 30069046)
- ALDH1A3 (aldehyde dehydrogenase 1 family member A3): single-cell sequencing (PMID 30069046)
- CXCL2 (C-X-C motif chemokine ligand 2): single-cell sequencing (PMID 30069046)
- HLA-DRA (major histocompatibility complex, class II, DR alpha): single-cell sequencing (PMID 30069046)
- HLA-DRB5 (major histocompatibility complex, class II, DR beta 5): single-cell sequencing (PMID 30069046)
- PITX2 (paired like homeodomain 2): single-cell sequencing (PMID 30069046)
- CILP (cartilage intermediate layer protein): single-cell sequencing (PMID 30069046)
- PLK2 (polo like kinase 2): single-cell sequencing (PMID 30069046)
- CTSC (cathepsin C): single-cell sequencing (PMID 30069046)
- VMO1 (vitelline membrane outer layer 1 homolog): single-cell sequencing (PMID 30069046)
- PODXL (podocalyxin like): single-cell sequencing (PMID 30069046)
- GABRP (gamma-aminobutyric acid type A receptor subunit pi): single-cell sequencing (PMID 30069046)
- HLA-DPA1 (major histocompatibility complex, class II, DP alpha 1): single-cell sequencing (PMID 30069046)
- MUC5B (mucin 5B, oligomeric mucus/gel-forming): experiment (PMID 32832598, 34458011); single-cell sequencing (PMID 30069046)
- LGALS9 (galectin 9): single-cell sequencing (PMID 30069046)
